Organism: Xenopus tropicalis
Source: Alliance of Genome Resources disease annotations
Evidence codes: IEA electronic annotation

Associated genes (1):
- b4gat1 (beta-1,4-glucuronyltransferase 1): implicated via orthology, IEA based on B4GAT1 (Hsa)

Disease: congenital muscular dystrophy-dystroglycanopathy type A13
A congenital muscular dystrophy-dystroglycanopathy type A that has material basis in homozygous or compound heterozygous mutation in B4GAT1 on 11q13.2.
Identifier: DOID:0111238
Synonyms: congenital muscular dystrophy-dystroglycanopathy with brain and eye anomalies type A13; MDDGA13; muscular dystrophy-dystroglycanopathy (congenital with brain and eye anomalies), Type A, 13; Walker-Warburg syndrome or muscle-eye-brain disease, B3GNT1-related; Walker-Warburg syndrome or muscle-eye-brain disease, B4GAT1-related; Walker-Warburg syndrome or muscle-eye-brain disease, B4GNT1-related
Parent terms: is a congenital muscular dystrophy-dystroglycanopathy type A
